epoxygenase P450 pathway
Canis lupus familiaris, Gene Ontology annotations

The chemical reactions and pathways by which arachidonic acid is converted to other compounds including epoxyeicosatrienoic acids and dihydroxyeicosatrienoic acids.

Identifier: GO:0019373
Parent terms: is a arachidonate metabolic process
Aspect: biological process
Evidence codes: IBA biological aspect of ancestor; IEA electronic annotation

Genes annotated directly (6):
- CYP2C41 (cytochrome P450 2C41): involved in, IBA
- CYP2J2 (cytochrome P450 family 2 subfamily J member 2): involved in, IEA
- CYP2A13 (cytochrome P450 family 2 subfamily A polypeptide 13): involved in, IEA
- CYP2C18 (cytochrome P450 2C21): involved in, IBA
- CYP2A7 (cytochrome P450, family 2, subfamily A, polypeptide 7): involved in, IEA
- LOC100688697 (cytochrome P450 2C23-like): involved in, IBA

Genes annotated directly: involved in, IBA; IEA (6):
CYP2B6, CYP2E1, CYP2F1, CYP2S1, LOC476453, LOC484492
